Organism: Rattus norvegicus
Source: Alliance of Genome Resources disease annotations
Evidence codes: IEA electronic annotation

Associated genes (1):
- Rfwd3 (ring finger and WD repeat domain 3): implicated via orthology, IEA based on RFWD3 (Hsa)

Disease: Fanconi anemia complementation group W
A Fanconi anemia that has material basis in compound heterozygous mutation in the RFWD3 gene on chromosome 16q23.
Identifier: DOID:0060978
Synonyms: FANCW; RFWD3-RELATED CONDITION
Parent terms: is a autosomal recessive disease; is a Fanconi anemia
